Relations of Homo sapiens SAMD8 in MSigDB transcription factor motif sets, through Pathway Commons

SAMD8 has its expression controlled by ELK1; NRF1; SP1; SP3.